Smooth muscle cell, Salivary gland
Homo sapiens, CellMarker 2.0

Cell Ontology: CL:0000192
Papers: DIAPH1 Variants in Non-East Asian Patients With Sporadic Moyamoya Disease. JAMA neurology 2021 (PMID 34125151)
Tissue: Salivary gland
Condition: normal

Marker genes (2):
- ACTA2 (actin alpha 2, smooth muscle): experiment (PMID 34125151)
- TAGLN (transgelin): experiment (PMID 34125151)
